# Nucleosome remodeling factor (NURF)

Organism: Drosophila melanogaster
Source: FlyBase gene groups

Members (4):
Caf1-55, Nurf-38, Iswi, E(bx)

Identifier: FBgg0000286
Parent terms: subgroup of Trithorax group complexes (TRXG-C); subgroup of Iswi complexes (ISWI)
